TG(18:0/18:3(9Z,12Z,15Z)/18:3(6Z,9Z,12Z))
Homo sapiens, Harmonizome dataset HMDB Metabolites of Enzymes

Link: http://www.hmdb.ca/metabolites/HMDB45302
Set type: metabolite
Association: protein-metabolite associations by manual literature curation
Measurement: association by literature curation

Genes (34):
APOA1, APOA4, APOA5, APOB, APOC3, APOE, CD36, CEL, CES1, CETP, CPT1A, CPT1B, CPT2, DGAT1, DGAT2, LIPA, LIPC, LIPE, LIPF, LIPG, LPL, MGLL, MOGAT1, MOGAT2, MOGAT3,
MTTP, P4HB, PLB1, PNLIP, PNLIPRP1, PNLIPRP2, PNPLA3, PNPLA4, SLC27A1
